microRNA set: TREM2
Species: Homo sapiens
Database: miEAA, miRTarBase mature

microRNAs (1):
hsa-miR-34a-5p
